# X-Linked Intellectual Developmental Disorder 113

Organism: Homo sapiens
Source: Rat Genome Database disease ontology annotations
Evidence codes: IAGP association of genotype and phenotype

A disease characterized by mild speech delay and learning difficulties in affected males. Caused by hemizygous mutation in the CSTF2 gene on chromosome Xq22.

Genes annotated directly (1):
- CSTF2 (cleavage stimulation factor subunit 2): IAGP from ClinVar; IAGP from OMIM; IAGP from ClinVar PMID:25741868

Identifier: DOID:9008931
Synonyms: XLID113
Parent terms: is a syndromic X-linked intellectual disability
